# IYD

Organism: Homo sapiens
Source: miEAA, miRTarBase mature

microRNAs (50):
hsa-miR-4781-3p, hsa-miR-6501-5p, hsa-miR-3135b, hsa-miR-3920, hsa-miR-526b-5p, hsa-miR-676-3p, hsa-miR-491-3p, hsa-miR-3192-3p, hsa-miR-4423-5p, hsa-miR-143-5p, hsa-miR-4762-3p, hsa-miR-335-5p, hsa-miR-4420, hsa-miR-744-3p, hsa-miR-548s, hsa-miR-1267, hsa-miR-6812-3p, hsa-miR-6848-3p, hsa-miR-367-5p, hsa-miR-4755-3p, hsa-miR-1208, hsa-miR-597-3p, hsa-miR-653-3p, hsa-miR-4680-5p, hsa-miR-122-5p,
hsa-miR-6760-3p, hsa-miR-26a-1-3p, hsa-miR-6843-3p, hsa-miR-504-3p, hsa-miR-29a-5p, hsa-miR-532-5p, hsa-miR-6499-3p, hsa-miR-4716-5p, hsa-miR-5698, hsa-miR-4778-5p, hsa-miR-4435, hsa-miR-3652, hsa-miR-6787-3p, hsa-miR-4642, hsa-miR-4430, hsa-miR-197-3p, hsa-miR-26a-2-3p, hsa-miR-6131, hsa-miR-4701-5p, hsa-miR-3663-5p, hsa-miR-3187-3p, hsa-miR-588, hsa-miR-4633-5p, hsa-miR-181b-3p, hsa-miR-181b-2-3p
